CYC1 (Homo sapiens): relations recorded in MSigDB transcription factor motif sets

CYC1 has its expression controlled by ESR1; ESRRA; PPARA; SF1.